Sema6d
Mus musculus, miEAA, miRTarBase mature

microRNAs (12):
mmu-miR-1199-5p, mmu-miR-136-5p, mmu-miR-15a-5p, mmu-miR-26a-5p, mmu-miR-3092-3p, mmu-miR-30e-5p, mmu-miR-342-3p, mmu-miR-34b-5p, mmu-miR-377-3p, mmu-miR-452-3p, mmu-miR-5123, mmu-miR-9-5p
